Kolmer-Agduhr neuron
Danio rerio, ZFIN single-gene phenotypes, by affected structure or process

Kolmer-Agduhr neurons are ciliated GABAergic neurons that contact the central canal of the spinal cord and have ipsilateral ascending axons. KA neurons are the dorsal population of CSF-cNs that originate from pMN. The apical extension of dorsal CSF-cNs is more extended along the border of the central canal  than for ventral CSF-cNs. Dorsal CSF-cNs contact V0-v cells and project onto CoPA sensory interneuron and respond to lateral bending of the spinal cord.

Identifier: ZFA:0005240
Synonyms: dorsal CSF-cN; dorsal CSF-cNs; KA cell; KA interneuron; KA neuron; Kolmer-Agduhr cell
Parent terms: is a cerebrospinal fluid contacting neuron
Aspect: zebrafish anatomy

Genes whose perturbation gives this phenotype (7):
- kif11 (kinesin family member 11): (axon guidance process quality) kif11<hi3112aTg/hi3112aTg> ZDB-PUB-140224-32
- isl1a (ISL LIM homeobox 1a): (increased amount) AB + MO2-isl1a + MO3-isl1a ZDB-PUB-060508-15
- fmr1 (fragile X messenger ribonucleoprotein 1): (increased amount) fmr1<hu2787/hu2787> ZDB-PUB-221122-14
- pkd2l1 (polycystic kidney disease 2-like 1): (response to mechanical stimulus decreased process quality) pkd2l1<icm02/icm02> ZDB-PUB-160805-7; (response to muscle activity decreased process quality) pkd2l1<icm02/icm02> ZDB-PUB-160805-7
- gata2a (GATA binding protein 2a): (ventral-most region has fewer parts of type GABAergic neuron) gata2a<um27/um27> ZDB-PUB-180418-32; (ventro-medial region has fewer parts of type GABAergic neuron) gata2a<um27/um27> ZDB-PUB-180418-32; (ventral-most region absent) gata2a<um27/um27> ZDB-PUB-180418-32; 5 more
- gata3 (GATA binding protein 3): (medial region absent) gata3<sa0234/sa0234> ZDB-PUB-180418-32; (ventro-medial region absent) gata3<sa0234/sa0234> ZDB-PUB-180418-32; (ventro-medial region lacks parts or has fewer parts of type GABAergic neuron) gata3<sa0234/sa0234> ZDB-PUB-180418-32; 3 more
- tal1 (T-cell acute lymphocytic leukemia 1): (ventro-medial region decreased amount) tal1<t21384/t21384> ZDB-PUB-180418-32; (medial region decreased amount) tal1<t21384/t21384> ZDB-PUB-180418-32; (ventro-medial region absent) tal1<t21384/t21384> ZDB-PUB-180418-32; 4 more
